# abnormal susceptibility to hearing loss

Organism: Mus musculus (genes given as human orthologs)
Source: Harmonizome dataset MPO Gene-Phenotype Associations
Set type: phenotype
Association: gene-phenotype associations from phenotyping studies of knockout mice
Measurement: association by various assays depending on phenotype

anomaly in the sensitivity to loss of hearing related to age or environmental factors (Mammalian Phenotype Ontology, MP_0006334)

Genes (31):
- ABCB1 (ATP binding cassette subfamily B member 1)
- ACTG1 (actin gamma 1)
- ADGRV1 (adhesion G protein-coupled receptor V1)
- ATP2B2 (ATPase plasma membrane Ca2+ transporting 2)
- BARHL1 (BarH like homeobox 1)
- CDH23 (cadherin related 23)
- CHRNA9 (cholinergic receptor nicotinic alpha 9 subunit)
- COL1A1 (collagen type I alpha 1 chain)
- CS (citrate synthase)
- DMD (dystrophin)
- FBXO2 (F-box protein 2)
- FIGN (fidgetin, microtubule severing factor)
- FSCN2 (fascin actin-bundling protein 2, retinal)
- GJC3 (gap junction protein gamma 3)
- GPX1 (glutathione peroxidase 1)
- GRID1 (glutamate ionotropic receptor delta type subunit 1)
- KCNMA1 (potassium calcium-activated channel subfamily M alpha 1)
- LRP2 (LDL receptor related protein 2)
- MYD88 (MYD88 innate immune signal transduction adaptor)
- MYH9 (myosin heavy chain 9)
- MYO7A (myosin VIIA)
- NDP (norrin cystine knot growth factor NDP)
- NFKB1 (nuclear factor kappa B subunit 1)
- NGFR (nerve growth factor receptor)
- OPRL1 (opioid related nociceptin receptor 1)
- PARP1 (poly(ADP-ribose) polymerase 1)
- POLG (DNA polymerase gamma, catalytic subunit)
- SLC1A3 (solute carrier family 1 member 3)
- SOD1 (superoxide dismutase 1)
- TNFRSF11B (TNF receptor superfamily member 11b)
- TRPV4 (transient receptor potential cation channel subfamily V member 4)

Link: http://www.informatics.jax.org/searches/Phat.cgi?id=MP:0006334
